USF3 (upstream transcription factor family member 3)
Homo sapiens, ChEA3 tissue library, colon

Content: genes co-expressed with the factor in samples of this tissue

Co-expressed genes (300):
CHD9, KMT2C, SCAF11, TNRC6B, INO80D, ZNF91, LCOR, NIPBL, NCOA2, RC3H1, UBN2, ANKRD12, ZNF808, ZNF652, ASH1L, AKAP9, VPS13D, BOD1L1, KMT2E, ZNF264, SETD2, NCOR1, EVI5, SLC30A4, BAZ2B,
KMT2A, BRD10, ARFGEF1, FMN1, KAT6B, FRYL, HELZ, VPS13C, PLCE1, BPTF, SMG1, DMXL1, CYP20A1, LATS1, BLTP1, PRRC2C, RABGAP1L, VCPIP1, DNAJC16, ARID2, RREB1, ZNF462, SPG11, TLK1, GCC2,
EXPH5, EP300, PRR14L, EEA1, BRWD3, GOLGA4, HIVEP1, NRIP1, UBR2, DGKH, SYNE2, SECISBP2L, SYTL2, FNIP2, MAP3K2, PBRM1, PCLO, ATF7IP, IFNK, MAGI3, PPARA, RSF1, DOCK5, DNAJC13, APAF1,
XRN1, BIRC6, PGGT1B, DICER1, ERBIN, TET2, TUT7, GK5, SON, AAK1, ARID1B, PPARGC1B, XIAP, CEP350, MTRNR2L12, MRTFB, FBXL20, ATXN7, AKAP13, DMXL2, RALGAPA1, ZNF814, APC, PLEKHM3, MAP3K13,
ZNF701, GOLGB1, PURA, CCDC186, SACK1B, WDR7, ZFC3H1, ANKHD1, ZNF252P, MACF1, ASXL2, ZNF33A, HYCC2, DIAPH2, ARHGEF12, MON2, KIAA1671, MYO9A, NHLRC2, PAG1, PEAK1, PLA2R1, NDUFS1, NF1, LRRFIP1,
ZBTB38, ZNF549, PPP2R3A, RP11-274B21.1, IREB2, OTUD7B, CRYBG1, GPR82, HERC1, ZNF611, ZNF514, PUS10, DNAH7, ZSCAN12, UTRN, MARVELD2, FGD6, ZNF780B, AKAP11, FOXP1, FGD4, POLK, RICTOR, MPV17L, GDAP2,
BICRAL, PIK3C3, LRIG2, PTEN, ZNF141, CD2AP, SPPL2A, BCLAF3, PDS5B, ZNF737, SEMA5A, PRKCA, DENND1B, ATXN2, ZKSCAN1, MIA3, ROCK2, SDR42E1, PRELID2, ZFP14, SPTBN1, TTC39B, ANKRD17, PPIP5K2, STRN,
KRABD5, HECTD4, STXBP5, ZNF28, ARHGAP5, IQGAP2, CHD7, HMBOX1, ARID4A, SETX, SOS2, ZC3H6, PLD1, DENND4A, PHF3, TMOD3, ATP10B, SOS1, UBR4, EIF4G3, BRAF, VPS53, ELK4, BMP2K, DOCK7,
SLC35A3, JMJD1C, BRWD1, RP11-631M6.3, NR2C2, SECISBP2, APOL6, KDM4C, DDI2, TULP4, INSR, ZNF605, ZNF292, ITSN2, CYP4V2, PHACTR2, NPHP3, ZNF681, MYSM1, ZNF460, ADGRL3, CH17-472G23.4, ZNF571, TMF1, KAT6A,
TMEM106B, CA13, ZBTB37, SNX27, RAPGEF2, PAN3, ZNF619, TMPPE, PHACTR4, PLXDC2, PHLPP2, SMG1P4, TBL1XR1, SPDYE16, EPS15, RALGAPA2, MAML2, LY75-CD302, SRGAP1, TMEM131, FAM106A, GXYLT2, ACOT11, KIAA0232, NSD3,
RBSN, GAREM1, KIF1B, CTD-2245F17.3, N4BP2, FAM117B, ZNF407, MGA, ANK3, GPRIN3, WDFY3, SFT2D2, HIPK2, ZFYVE26, ARFGEF2, SP1, SMC5, KDM5A, ZBED6, PANK3, INPP4B, SBF2, PYROXD1, LRRTM2, ZNF440,
TOGARAM1, TRIP12, ZNF136, PDE4DIP, DYRK2, ZNF326, PSD3, PLEKHA5, CRYBG3, ZNF417, AFF4, ARHGAP21, LCORL, MED13, SYCP3, ZNF675, USP34, MTND4P23, ZNF776, NPIPB4, ZNF587, RSBN1, ZNF160, SHROOM3, LPP
